# periventricular stratum of PPaA

Organism: Mus musculus (genes given as human orthologs)
Source: Harmonizome dataset Allen Brain Atlas Adult Mouse Brain Tissue Gene Expression Profiles
Set type: tissue
Association: gene-tissue associations by differential expression of gene across tissues
Measurement: gene expression by in situ hybridization

High expression (896):
SMAD5 NAPEPLD PUSL1 CLEC1B IFNE RSBN1L EFCAB9 AMHR2 LY96 CDH1 SPEF2 SEMA6C UCN3 GPR50 KRT8 RDH14 CFAP45 RS1 FCRLA ANGPT1 MARCHF7 NDUFAF8 NEU2 EDNRA CAMSAP1
SIGLECL1 DISP3 CCNC TTLL8 OTP AFP COMMD8 TRIM45 OXT MAPK15 TBCK CAPRIN2 CREB1 TEX44 GPR101 SWSAP1 BAHCC1 DNAJB9 TMX4 CEP170 TMX1 QPCTL HUWE1 ART5 NPHP3
RPL10 APOA5 ERN1 GRTP1 FOXD4 C5 KDELR2 DYNLT4 CNGA4 ATG4A MUC15 CD93 EEF1D ARHGAP4 NKTR DNAH9 CCDC180 KDM5A MAK HYOU1 TCF3 RPL31 ICA1L GOT1L1 SPATA24
CCDC82 AMY2B ZNF558 DAPL1 BNC1 MLST8 LRRC36 CD38 TMEM222 GPLD1 DNAH1 MZF1 VAX1 FKTN CLCA2 ALDH4A1 NPB ECE2 PYROXD2 SLC37A1 PGD FAM20B EXOC3 SFXN1 C14orf39
MESD ACADSB COL22A1 KCNMB1 ZSWIM2 CYP2J2 BLTP1 LMBR1 MAGEH1 PRPF4 ITGB3 ZNF519 GJA1 SIM1 TSPAN32 GRAP ARL4A EXOSC6 KCTD10 XBP1 RPN1 KLHDC8B TRA2B SLC25A13 CLIP2
ZDBF2 MEMO1 TMPO IQCB1 TENT5A ATE1 AHCY PRRT4 YY1 FHL1 PDXK FIGN RBM14 PSEN1 SAMSN1 CEBPA CSF1 ARHGAP27 CFAP52 OR8H1 ACSM5 NTSR2 MICOS13 ASL TMED3
FRAT1 BLOC1S2 PLCD3 TM7SF3 HSPA5 SPCS2 EED ZNF280D PRMT1 ADGRE5 PROM1 GART SLC5A12 PNMA5 IFNLR1 SPTLC3 AOAH YOD1 MYEF2 SULT6B1 PLA2R1 BCL2L14 PTP4A2 ALOX15 DICER1
ATP13A5 CNN2 MYD88 ZNF25 MTNAP1 NMUR2 RCN2 XIRP1 ERP29 LIMK1 ALG6 CUTC GNAT1 RGS5 GTF2H3 AIDA MTERF3 TBC1D8B SLC35B1 HM13 C1orf54 MFSD2A MYOCD LAPTM5 SNAPC3
CADM1 PLD3 HESX1 OPRK1 DNAJC11 KCNK7 PRPF19 GNS KLK12 CLDN5 ANKRD65 GLG1 SST PABPN1 PCDHA11 CYP21A2 DNAI3 AVP FGFR3 AGPAT1 CSPG4 MDC1 DYNLRB1 TRO POU5F2
NUP205 CALCR HSPA13 RPL35 TIAL1 RGS11 ATP13A4 INTS8 ASTN1 OR4Q3 KCNQ1 MRGPRE SPINK5 CGREF1 MAGOHB THSD7B ARMCX1 ADRA2A SLC13A5 HAP1 RXFP3 HMBS RSPH3 SLF1 SNTB2
TIA1 B3GNT1 GSX1 GLB1 FIS1 DYNC2H1 GNL3L OIT3 CFAP43 DNAJC13 USP22 ZFP57 ESR2 ZNF667 ADGRG1 MBD6 BTLA FBXO10 ITIH3 PSMB4 CCDC78 NGB SURF4 BTNL2 WSB1
C1D GPR17 SPRYD7 TMEM9 VSIR LOC728763 ORMDL1 FXYD6 NTPCR SLC35A4 CSF3R CLCN5 TRPV2 SLC13A1 AATF ANKRD1 PPP1R14C SLC7A1 MRGPRX3 PDGFRA ZIC4 SEC61B UGT2B7 SGMS1 FAM120C
P2RX1 CSN2 SARAF RING1 ZMYM3 ECI2 VKORC1L1 CTLA4 PGRMC1 NR5A1 ELF1 HNF4G CTNNA3 SPINT2 FOXJ1 LRIT2 BEX1 GYS2 SNORC CPA4 PCSK1 PRPF6 SRP72 UFL1 RPN2
PCDH18 TAF4B CASP6 RBM5 TTC12 CDH5 NDUFA5 PMCH RAB9A DCAF7 CFAP54 LBX1 SRCAP GREB1 CHID1 ANKRD2 GDPD3 BCL3 KCNA5 PYGL PRELID1 ENTPD1 SRPK3 TPMT CFAP100
LRRC46 BIRC3 TMEM175 ASB15 MRRF FEZF1 EDC4 PPP1R18 CRTC3 CBX7 ENDOG PLXDC2 KIAA1328 POLDIP3 IL15RA TRAM1L1 CHRM5 LSM12 SLC17A9 N4BP2 TRMT1 ASNSD1 CLPP N4BP1 LRRC15
SHC1 AGBL2 GPX3 DTYMK ULK3 RCN1 GPR171 SAMD14 DNAH2 NKAPD1 MRNIP NNAT RAB9B SLCO6A1 NIPSNAP1 IFT172 SLC29A3 GALR1 PSMD14 DOK2 GET1 AS3MT PPWD1 MTIF3 FRMPD2
ACAP1 ITGA2B REST METTL25B IL36R ZMYND15 EPO UMPS TRAF3IP2 TMEM176B RDH10 WDR86 ARHGEF40 SPAG7 UQCC2 GPR3 SEC61G SNX14 SLF2 CRYL1 SOX2 FSCN2 POT1 CDK5 GALNT5
TARBP2 RRP7A ADAMTS12 CBLN4 NONO FLT3LG PIGV MYCBP2 PEX12 MAFK SLC33A2 LRRC72 ZMYM5 C5orf34 TLL1 IPO9 RTL5 MAP2K3 SPAG16 AASDHPPT OR5AR1 ADAM21 ZSCAN20 TWIST2 PUS7
MAGEL2 IFT70A ADH4 PDIA6 RRM2B SMARCA5 PRSS37 ATOH1 SSR4 CAPN6 HMMR CD99L2 STARD3NL ANKRD24 AKAP8 PACC1 TERB1 POPDC3 NFATC3 PNPLA1 HSP90B1 RNPC3 LY6G5B NYNRIN TMOD3
NFRKB TMEM212 RPS3 KLKB1 MAN2C1 SAR1A PTBP1 PSPN RPS6KA4 RBBP6 PRKD3 ASCL2 PGLYRP3 ATXN7L3B PDCL3 CTXN2 SSR1 PCDH17 DHRS9 CCR4 BBX TNFRSF8 TSPAN10 CLCN7 C16orf54
FNDC9 NPEPPS RHBDD1 TSLIG2 UNC80 SPATA46 DOP1A MORF4L1 PKD2L2 ASPM ALDOB EPB41L4A GFI1 GLP1R SNAPC1 MST1 CFAP206 SENP7 PRR23A MAP3K21 RPS12 GTF3C2 GRM6 ABCD1 DDX50
GPR146 LRFN5 RAD54B CDH4 DPH2 SPMAP1 ADAMTS1 TMEM41A HOOK2 GSK3B GEM CDC14B PRPF3 NLRC4 DOHH MAP1S CERS4 GABRQ SNX22 BUB3 CR2 SWI5 C4orf33 SLC41A1 MOSMO
CLK1 RUFY4 HCRT CASP4 CCL24 NEU4 ATIC OVGP1 NALCN GUF1 LOC730159 GALR2 CASKIN1 BRWD1 ARHGAP19 ACVRL1 PAM GALNS LY6H RPS15A ZNF267 SCNN1A ZCCHC18 LFNG FGFRL1
TTC27 BMP10 SLC7A5 CR1L MCFD2 HACL2 LAMA4 TNPO1 SLC6A19 CEP112 MSLN CPSF7 PITHD1 ODAD4 COQ8B ILK ACADVL CSPP1 DPYS ITGA8 PRMT2 ANKRD23 IL27RA ZMYM4 MAT2A
DDR1 TACR3 ARMC10 RNF215 KMT2E AMT CAPN10 NCAM1 VTI1B GNL3 KLHL36 RAC2 KCNH6 STARD4 DERL1 TH OR11H6 TMEM119 ZC3H14 MRGPRX2 DNTT E2F5 DUSP22 DNAJC10 FMO2
PCSK1N IFT27 GABRG3 ESR1 NHEJ1 OSBPL1A PGRMC2 SLC44A2 CYYR1 OR56A3 EPHB3 DKK2 NLRP3 ALX3 RHBDD2 SLC39A11 RXFP2 ATP8A1 HDAC6 F8 AKR7A2 PRKACB CDH16 NLGN2 FER1L5
DONSON ELP2 CERS5 MKLN1 MMP20 ZNF407 THAP4 GRIK1 SETD5 FAH ADISSP DISC1 ZSCAN21 LONRF3 SGSM1 RPS2 POLE SSR2 AGMO MINDY4 PPP6C UTS2 PLPP7 NEMP2 GKAP1
MOV10 RAB3B LCA5 RNASE9 NTAQ1 TP53BP1 POC1B CPB2 TMEM54 ATG2B STX3 ILF3 FADS2 FXR2 P2RY6 CIMAP2 TAGLN2 HCN3 RFTN1 PCDHA10 FAM174C PTPRH TP53 GPS1 GSTM1
CDK4 DHX40 SCN3A P3H3 TRHR TSLP GLB1L HINT2 DNAH5 TERF2 PTH1R CCL17 VPS33A C19orf44 ARVCF CD300C A3GALT2 GDPD2 PRKRIP1 SP4 CANX DLK1 SLC49A4 CREB3L2 GLYR1
CHORDC1 GNAI2 LSM3 GAL RPL11 SLC9A3 N4BP2L1 LINS1 CYP4F22 FAR1 NPBWR1 DEPDC1B NHLRC3 FLCN ASB4 PPM1M NENF PDSS1 OTOS BCAM ZMYM6 TAF9B PYY MAJIN USP11
TNNT2 CRH KLHL18 AGBL3 GABRG1 AK2 GP1BB EIF3I CACFD1 GLT6D1 ATAD5 TOM1 ABAT FBXL2 DNAJC17 REV3L GPM6A CHD8 SRFBP1 NRSN1 ATG5 LCMT2 BAIAP3 A1BG LAMP3
ABCB4 CRB1 CLPSL2 GPALPP1 SEC61A2 TEKT4 TKT AVPR1A CD300LB CTDP1 IGSF1 DYDC2 SND1 TAS2R41 WTIP ACADS TMEM126A ZFYVE27 DAP NSG2 RPL30 COLEC10 TSR2 UBE2H ERO1A
GGNBP2 HTR2B LIPT1 PPAT TLL2 PCBP4 LOC100507656 TMEM164 SCAP SAP18 NT5E SUSD3 ACVR2B ALDH3A1 CMTR1 HEATR1 NIPAL3 GLRA2 TMEM273 ZBTB26 DPY19L4 DOCK6 PLEKHA8 UCP1 SLC5A9
PNMT SZRD1 BANK1 TBK1 CARTPT ZFP64 ZNF605 ZNF35 NR0B1 CLCA4 RRM1 AKT1 DDX3Y SYT4 ZKSCAN3 ATPAF2 CD163 ITGB1 LGALS12 SUMO1 SSU72 SBF2 CTSS BMP4 ASCC3
MC4R KIF26A CAPS2 FGF23 B4GALT4 CCER1 PRR16 USP37 PIERCE2 GP2 TRH CERT1 BHMT2 NLGN3 ARHGAP36 MS4A8 DEDD SIN3B SRD5A1 GPR141 SASH3 KCTD20 RNF7 TM2D3 DUSP11
CASD1 CAAP1 HNRNPH3 PDIA4 EPB41L4B EMP1 FCGR2B EPCAM ALG9 MNMIP1 FBXL13 BSCL2 LOC728392 POLE3 FAIM2 AKAP1 SAV1 L1CAM SOX17 NCOA5 TCEA2

Low expression (689):
GPR150, LRRC56, SERTAD3, MAGEB18, STAB2, NETO2, PRKD2, CCDC174, GP9, TBC1D22A, DEPDC1, MMP2, DNAI1, DIO3, PRXL2C, FAF1, SAXO4, PGAP3, PSD4, TIPRL, IKZF5, ATG14, HYAL2, APOBEC2, ZBTB43,
ACTL7A, MARK2, SLC37A4, MLXIP, KLHL31, HOXB9, CLIP1, SLC30A8, KLHL27, PLPP6, PLSCR5, MAMDC2, MAGEA10, FBXW9, OR2C1, SLC4A10, CLN8, AHNAK2, HAPLN1, ARL6IP6, GTF2E2, MFSD8, KIF17, TFDP2, FKBP7,
DHPS, TRDMT1, PABPC1L, GINS3, ORC1, TPX2, PRKAG3, BRI3, CD226, ZNF22, VTI1A, GUCA2A, TIMM21, REN, CACTIN, RAB11B, SEMA3E, ACOT1, CCL13, SLC22A25, KRT76, SLC36A3, UBAP1, HARBI1, HOXD1,
LRRK1, CELA2A, ACBD6, CDX4, VNN1, CLEC12B, CBY2, DNA2, MYOC, OTC, B3GNT4, GBGT1, UBE2B, QRICH1, TUSC1, PXMP4, HLTF, C16orf86, FANCA, LACTB, CD2, WDR44, NR6A1, POP1, TOB2,
TCEAL5, SLC7A2, ZIK1, IFT20, KLC3, ZBTB11, RBAK, GDNF, ERF, RTF2, ERI2, CFAP70, COPS9, RNF182, TBP, F13B, ARHGEF19, ALG1, SLC13A4, KCNAB3, PORCN, PLIN3, DPP7, CYP27B1, MCU,
POLR2H, ZNF316, LCP2, ENO3, RANBP17, HSPB1, ESCO2, PDZD8, FBXL14, ZC3H4, SMAD3, GML, ABCD2, IRF2, IRF4, ZAR1, NOL8, GPR18, ZBTB18, CPN2, ASGR1, PLK1, GPHB5, POLR3G, TNFSF4,
RBIS, NUMB, PRM3, CD14, ZDHHC3, LAMA5, INSM2, UTS2R, AP5Z1, INTS6L, PLEKHO1, HMGCL, ESF1, OAZ3, DIRAS2, MCM5, SEC14L4, ADRA1D, ANKRD33B, TTC23, TMEM42, MANEA, INSC, CCNI, SEPTIN12,
ZNF469, ATG4C, OVOS2P, ARHGAP15, EPOP, GPR152, PTPRE, IL11RA, MZB1, ACTRT2, IMP3, RECQL, SLC25A21, STAT5A, ZWILCH, LALBA, FITM2, NTNG2, MICOS10, SSC4D, APAF1, PIGC, GCDH, TNNI2, ZFAND1,
HOXD12, GNA13, HSD17B1, KRT71, NCF1, KCNN3, CDC42BPB, EXOC2, PDGFB, COL8A1, TGFBR3, BLZF1, TRIAP1, CYB5D2, ECM1, NDUFV1, SNAP23, MAN2A2, CEP76, TMC5, CCDC93, CKM, SKIC3, PGAP6, ACTA1,
DOK4, JAKMIP2, SNX17, TMEM170A, HNRNPH2, C9orf43, GATA6, NPM2, TK1, SUGCT, C8B, CYP2S1, TGS1, MIEF1, FUT1, MUTYH, KCNK6, TRAF3, MKNK2, FBXO40, MZT1, STX19, HOXC8, CCR1, HAUS3,
MTPAP, APOA4, SMAD6, RAB23, ATP2A2, PSCA, NXN, MAP7D1, CTBS, RBPJ, CCDC157, SCN4B, ACOX2, MAN2A1, DDX20, TRIM38, SYNGR4, OSTF1, ASPRV1, ZNF710, NPR3, ENTPD7, IGFBP6, FBXO27, SYTL1,
LRRC14B, NLRP6, ZNF322, PLA2G4B, PHLDA2, VMP1, MRPL41, HSPB6, ECRG4, DCP2, SNF8, EIF5B, ARAP3, DUSP28, EPG5, MICU1, ATP5MF-PTCD1, RIPK1, RAD52, SLC60A2, TMEM81, SLC19A3, CCR7, FBXO2, PYROXD1,
PIBF1, UBQLN3, HAUS7, OR1L8, B4GALNT3, SHB, SCMH1, C6orf163, MYO5B, MINDY2, SFTPD, LOC101928761, ST8SIA5, MBLAC2, THEM6, LOC646862, TMEM69, TNFRSF25, ZFTRAF1, WASF3, HYKK, DEF6, ADGRF3, KNL1, CLIC3,
SCGB1A1, NIPBL, TMEM87A, KCNJ11, DMRT2, NKPD1, SIAH3, LRP12, ABLIM2, NAPRT, KATNIP, RNASE1, CRISPLD2, CCDC85B, C1QTNF5, ACTC1, PFKFB1, SYNDIG1L, MAB21L3, SLCO5A1, FAM163A, BRPF1, COL14A1, PEX5L, CNKSR1,
MYRFL, MAP1A, TFIP11, XYLB, TMED7, ABHD17A, BMP5, RAB32, EFL1, POFUT1, PABPC1, TLX3, DUOXA2, FPR2, ARHGAP10, RABGEF1, TEX12, MAX, UEVLD, WDR70, MRPL55, PSRC1, CYREN, RBM20, CACNB4,
TEP1, NKAIN1, SHARPIN, S100A14, ZBTB45, POLR2J, POLR3GL, CYTH1, LDHC, TAF2, ZNF317, SIAH2, TRNAU1AP, LRRN4, XPOT, VSIG1, C9orf50, CD7, SLC28A1, ATP2B2, TMEM177, TMEM135, TAS2R38, ARID4B, ZNF282,
RNF157, PTCHD4, ATP6V0D2, CLMB, SEPTIN6, HDLBP, MRGPRX1, BUB1, SLC25A53, ZSCAN12, MBD1, ECSIT, RAP1GAP2, CELSR2, NFAT5, ABCB8, SFTPA1, GLRX3, COQ8A, PROS1, NIF3L1, ORC6, CLDN18, HOXB5, LGI2,
CEP85, HSPB2, H3C8, UBE2W, BMP6, SF3B5, CLEC4F, KAZALD1, RXFP4, LIG4, OR6B1, OSBPL7, FFAR3, WARS2, ECM2, RBM28, ANKRD12, MRO, GPR157, FAM111A, KLHL6, INSYN1, C19orf67, LYSET, RGL3,
DAZ2, SOCS4, TMEM140, KCNC3, FLNC, CD40LG, STMND1, ATP8B1, DOK1, PSENEN, PLEKHD1, SUCLG2, POLR2E, PIGA, GDF7, USB1, MSH3, SLC7A6OS, TDRP, BRCC3, NR4A2, ZFYVE9, PACRG, RGS6, DDX49,
PURB, FLT4, PSMD10, UPK1B, AQP11, IPPK, RBPJL, IQGAP3, FAM219B, RBPMS2, TCF20, CREB3L4, CDKN3, R3HCC1L, NCF4, SCN1B, CAMK2G, TTC9, KRT82, SPATA3, AK9, SUN2, TAAR2, HOXD9, SLC25A37,
IL12B, SYCE2, SYCN, NDUFS4, ORAI2, CALHM4, RTL4, BIN1, RNF126, TRAK1, FOXRED2, RUNDC1, GPR143, BORCS8, MCC, PRADC1, BZW2, LPCAT4, TMEM116, ELOA, DMGDH, POU2F3, G0S2, ACY3, SLC25A5,
LRRC39, ZNF526, MYBL2, TMEM230, KCNA1, RPA3, HPD, NPPC, EPPK1, PRAM1, GLT8D2, MARCHF10, POLR1B, TAX1BP3, EGR2, SCX, BACC1, LRBA, RNMT, CENATAC, URB2, UBE2G1, MRE11, CHIT1, OLIG2,
LTB, TBX19, TEX47, PEX26, S1PR4, HFE, DELE1, DPPA5, ATXN7L3, KCTD5, MYO6, HEATR3, TALDO1, DHDH, CCDC102A, BCL2L15, LYPLA2, SEC14L3, URB1, AIF1, ITGB4, CSRNP1, MIB2, SPRY3, TCF19,
KIAA1614, PGCKA1, CCDC14, BOLA3, ULK4, YIPF1, SOFU1, TOMM34, BFSP2, SACK1F, SMCR8, BHLHA9, ACTR6, ACTG2, PCDHGA6, DHX38, ANKLE1, PEX16, SRPK1, RPF1, AADACL4, ERICH6B, ATP5MJ, DNAJC28, TSLIG3A,
STAT4, F2RL3, TRMO, TIPE2, COQ6, CARNS1, MKKS, ANKRD33, C8orf82, LPXN, ITPKA, YEATS4, LAS1L, MRPL46, HORMAD2, GGT6, GAPDHS, SORT1, TMEM106A, PFAS, PCDHAC2, PUS10, LYSMD1, SPAG9, FBXO31,
LIN54, MPP7, ETV3, CYP2R1, MOCOS, ANKRD53, ANKIB1, BRAF, CADM3, CGAS, RBM26, C2CD3, SPTY2D1, AMDHD1, CPN1, ARAP2, C19orf18, BRAT1, KLHL41, LRRC20, TTC21B, CPS1, HERPUD2, C11orf52, TMEM102,
A4GNT, SLC26A9, ABCC1, UNC50, KRT25, PIGG, DDX27, RASSF6, TIRAP, ETV1, ADCY9, SLC7A8, STARD8, SUZ12, SCFD2, MAP1LC3B, TRAF2, S100A5, SLC16A1, TBX22, RASA3, CUL2, ZC3HAV1L, KCNG4, PIP4K2A,
SOAT1, H1-0, TWIST1, TSEN54, PLEKHG4, SESN2, THOC2, KCNA3, LYSMD2, DAZAP2, SAMD10, DFFA, DBP, WDR31
